sweat gland disease
Homo sapiens, Harmonizome dataset DISEASES Text-mining Gene-Disease Association Evidence Scores

Set type: disease
Association: gene-disease associations from automated text-mining of biomedical literature
Measurement: association by text-mining

Genes (135):
NTRK1, GLA, NGF, NCSTN, EDA, TNFRSF1B, EDARADD, EDAR, DCD, PSTPIP1, PSENEN, SPINK6, SPINK9, KRT24, NGFR, TAB2, SPTLC1, AQP5, ALOXE3, IL1RN, COG6, KRT14, DSC2, CCT5, ALOX12B,
TGM1, RNASE7, MC5R, STX6, APH1A, PSEN1, TPMT, BEST2, ITPR2, DEFB4A, IKBKG, S100A7, TGM5, CLEC2A, DSC1, TSPAN7, PKP1, ADSL, FNDC3A, TSN, PRSS8, DSG1, CDSN, INSC, CREG1,
PIP, CHRNA4, DSG2, CD72, HRAS, CD68, SHC2, ALDH3A2, FRS2, ELP1, NAA10, TYRO3, KRT83, IL12RB1, NLRP3, TNF, RIPK4, GNLY, GBE1, SCNN1G, PTHLH, LYZ, CAMP, GJB2, KRT16,
APOLD1, TFG, PCLAF, ST14, WNK1, RECQL4, PRRC2A, CD79A, SHBG, PRDX1, FOXA1, COLQ, NTSR1, NTF4, JUP, RET, MRAP, CST7, SPTB, OTC, IL10, DSG3, HSD17B1P1, CD209, IL2RA,
CXCL13, HSD3B1, S100A8, KRT7, CCL20, CRP, PDE4A, PPT1, COL17A1, C3, GZMB, DSP, TRAF6, TP63, CELA1, CELA3B, PRF1, HRH1, CS, SELP, NPS, GSN, HSPG2, FLG, TTR,
CA2, APPL1, FOXP2, FGD1, CYP2B6, TRPV1, PKLR, ENO2, TPM1, PER2
